Organism: Homo sapiens
Source: PathWhiz, Enrichment Map gene sets

Genes (18):
BAD, BCL2L1, CBL, CDKN1B, CRK, CRKL, GAB2, GRB2, JAK2, MDM2, MTOR, MYC, PIK3R1, RPS6KB1, SKP2, SOS1, STAT5A, TP53

Pathway: Bafetinib Inhibition of BCR-ABL
Identifier: PW032597
